chr21 8388362 8436374
Homo sapiens, miEAA, miRBase Cluster precursor

microRNAs (4):
- hsa-mir-10396b
- hsa-mir-6724-3
- hsa-mir-6724-4
- hsa-mir-10401
